# molecular_function (part 2 of 4)

Organism: Arabidopsis thaliana
Source: Gene Ontology annotations
Aspect: molecular function
Further genes annotated only to more specific terms: 16552
Evidence codes: ND no data

A molecular process that can be carried out by the action of a single macromolecular machine, usually via direct physical interactions with other molecular entities. Function in this sense denotes an action, or activity, that a gene product (or a complex) performs.

Genes annotated directly: enables, ND, continued:
AT2G05645, AT2G05655, AT2G05752, AT2G05753, AT2G05755, AT2G05786, AT2G05810, AT2G05910, AT2G05915, AT2G05970, AT2G06000, AT2G06002, AT2G06040, AT2G06090, AT2G06095, AT2G06105, AT2G06166, AT2G06420, AT2G06425, AT2G06555, AT2G06562, AT2G06565, AT2G06570, AT2G06645, AT2G06667,
AT2G06675, AT2G06906, AT2G06908, AT2G07000, AT2G07042, AT2G07120, AT2G07140, AT2G07190, AT2G07213, AT2G07215, AT2G07280, AT2G07290, AT2G07310, AT2G07440, AT2G07565, AT2G07599, AT2G07613, AT2G07621, AT2G07623, AT2G07625, AT2G07626, AT2G07627, AT2G07628, AT2G07629, AT2G07631,
AT2G07632, AT2G07633, AT2G07634, AT2G07636, AT2G07637, AT2G07638, AT2G07641, AT2G07642, AT2G07643, AT2G07644, AT2G07646, AT2G07648, AT2G07652, AT2G07654, AT2G07655, AT2G07656, AT2G07658, AT2G07659, AT2G07661, AT2G07662, AT2G07665, AT2G07667, AT2G07669, AT2G07672, At2g07672,
AT2G07673, At2g07673, AT2G07674, AT2G07675, AT2G07676, AT2G07678, AT2G07683, At2g07683, AT2G07684, AT2G07685, At2g07685, AT2G07686, At2g07686, AT2G07687, AT2G07689, AT2G07691, At2g07691, AT2G07692, At2g07692, AT2G07693, At2g07693, AT2G07695, At2g07695, AT2G07697, At2g07697,
AT2G07701, AT2G07702, At2g07702, AT2G07705, AT2G07706, AT2G07708, At2g07708, AT2G07713, AT2G07714, AT2G07718, At2g07718, AT2G07719, At2g07719, AT2G07721, AT2G07722, At2g07722, AT2G07724, AT2G07727, AT2G07728, AT2G07729, At2g07729, AT2G07734, AT2G07736, At2g07736, AT2G07737,
At2g07737, AT2G07738, AT2G07739, At2g07739, AT2G07741, AT2G07749, AT2G07772, AT2G07773, AT2G07774, AT2G07775, AT2G07776, At2g07776, AT2G07777, AT2G07779, AT2G07785, AT2G07786, AT2G07787, AT2G07795, AT2G07798, AT2G07800, AT2G07806, AT2G07810, AT2G07815, AT2G07820, AT2G07825,
AT2G07827, AT2G07830, AT2G07835, AT2G07981, AT2G08986, AT2G09388, AT2G09795, AT2G09838, AT2G09840, AT2G09970, AT2G10020, AT2G10025, AT2G10260, AT2G10455, AT2G10537, AT2G10545, AT2G10550, AT2G10553, AT2G10556, AT2G10557, AT2G10560, AT2G10602, AT2G10608, AT2G10615, AT2G10920,
AT2G10921, AT2G10930, AT2G10931, AT2G10940, AT2G10950, AT2G10955, AT2G10965, AT2G10975, AT2G11005, AT2G11010, AT2G11015, AT2G11025, AT2G11035, AT2G11200, AT2G11215, AT2G11225, AT2G11270, AT2G11271, AT2G11405, AT2G11462, AT2G11522, AT2G11570, AT2G11620, AT2G11623, AT2G11626,
AT2G11773, AT2G11778, AT2G11815, AT2G11851, AT2G11852, AT2G11891, AT2G11910, AT2G12170, AT2G12205, AT2G12400, AT2G12405, AT2G12461, AT2G12462, AT2G12475, AT2G12875, AT2G12905, AT2G12935, AT2G12945, AT2G13105, AT2G13125, AT2G13126, AT2G13275, AT2G13295, AT2G13350, AT2G13422,
AT2G13430, AT2G13450, AT2G13463, AT2G13500, AT2G13510, AT2G13542, AT2G13547, AT2G13550, AT2G13555, AT2G13630, AT2G13640, AT2G13660, AT2G13690, AT2G13760, AT2G13770, AT2G13845, AT2G13895, AT2G13900, AT2G13905, AT2G13950, AT2G13965, AT2G14000, AT2G14070, AT2G14095, AT2G14247,
AT2G14265, AT2G14270, AT2G14285, AT2G14288, AT2G14289, AT2G14290, AT2G14378, AT2G14390, AT2G14395, AT2G14460, AT2G14500, AT2G14635, AT2G14660, AT2G14692, AT2G14700, AT2G14710, AT2G14755, AT2G14765, AT2G14775, AT2G14800, AT2G14810, AT2G14825, AT2G14830, AT2G14835, AT2G14846,
AT2G14860, AT2G14870, AT2G14880, AT2G14900, AT2G14945, AT2G15000, AT2G15010, AT2G15020, AT2G15025, AT2G15029, AT2G15110, AT2G15128, AT2G15130, AT2G15170, AT2G15185, AT2G15220, AT2G15240, AT2G15280, AT2G15292, AT2G15318, AT2G15320, AT2G15325, AT2G15327, AT2G15340, AT2G15360,
AT2G15420, AT2G15440, AT2G15500, AT2G15555, AT2G15590, AT2G15610, AT2G15640, AT2G15670, AT2G15695, AT2G15710, AT2G15730, AT2G15830, AT2G15860, AT2G15960, AT2G16015, AT2G16016, AT2G16018, AT2G16019, AT2G16020, AT2G16050, AT2G16190, AT2G16200, AT2G16210, AT2G16220, AT2G16225,
AT2G16245, AT2G16270, AT2G16290, AT2G16300, AT2G16340, AT2G16365, AT2G16450, AT2G16460, AT2G16490, AT2G16505, AT2G16535, AT2G16580, AT2G16586, AT2G16592, AT2G16594, AT2G16595, AT2G16620, AT2G16630, AT2G16660, AT2G16676, AT2G16760, AT2G16800, AT2G16810, AT2G16835, AT2G16860,
AT2G16900, AT2G16953, AT2G16960, AT2G17036, AT2G17043, AT2G17055, AT2G17070, AT2G17080, AT2G17110, AT2G17160, AT2G17170, AT2G17240, AT2G17300, AT2G17305, AT2G17350, AT2G17442, AT2G17540, AT2G17580, AT2G17590, AT2G17600, AT2G17650, AT2G17660, AT2G17680, AT2G17705, AT2G17710,
AT2G17723, AT2G17760, AT2G17785, AT2G17787, AT2G17830, AT2G17860, AT2G17880, AT2G17905, AT2G17920, AT2G17940, AT2G17960, AT2G17972, AT2G18010, AT2G18025, AT2G18070, AT2G18090, AT2G18100, AT2G18190, AT2G18193, AT2G18196, AT2G18200, AT2G18210, AT2G18240, AT2G18245, AT2G18270,
AT2G18320, AT2G18340, AT2G18360, AT2G18370, AT2G18420, AT2G18465, AT2G18540, AT2G18630, AT2G18670, AT2G18680, AT2G18685, AT2G18690, AT2G18721, AT2G18740, AT2G18780, AT2G18810, AT2G18830, AT2G18860, AT2G18876, AT2G18890, AT2G18900, AT2G18910, AT2G18917, AT2G18920, AT2G18938,
AT2G18969, AT2G18970, AT2G19000, AT2G19090, AT2G19146, AT2G19180, AT2G19220, AT2G19270, AT2G19280, AT2G19290, AT2G19300, AT2G19320, AT2G19340, AT2G19350, AT2G19360, AT2G19365, AT2G19390, AT2G19420, AT2G19460, AT2G19530, AT2G19550, AT2G19630, AT2G19650, AT2G19660, AT2G19700,
AT2G19710, AT2G19780, AT2G19796, AT2G19802, AT2G19850, AT2G19890, AT2G19893, AT2G19970, AT2G19980, AT2G20010, AT2G20030, AT2G20070, AT2G20142, AT2G20150, AT2G20170, AT2G20210, AT2G20230, AT2G20250, AT2G20280, AT2G20320, AT2G20362, AT2G20380, AT2G20390, AT2G20410, AT2G20463,
AT2G20465, AT2G20480, AT2G20500, AT2G20515, AT2G20562, AT2G20590, AT2G20595, AT2G20597, AT2G20605, AT2G20613, AT2G20618, AT2G20619, AT2G20620, AT2G20625, AT2G20670, AT2G20710, AT2G20720, AT2G20721, AT2G20723, AT2G20740, AT2G20784, AT2G20790, AT2G20805, AT2G20820, AT2G20835,
AT2G20870, AT2G20873, AT2G20920, AT2G20921, AT2G20930, AT2G20940, AT2G20950, AT2G20970, AT2G21030, AT2G21080, AT2G21100, AT2G21110, AT2G21160, AT2G21180, AT2G21185, AT2G21187, AT2G21188, AT2G21195, AT2G21200, AT2G21210, AT2G21220, AT2G21237, AT2G21290, AT2G21350, AT2G21385,
AT2G21440, AT2G21455, AT2G21465, AT2G21500, AT2G21510, AT2G21560, AT2G21595, AT2G21640, AT2G21655, AT2G21680, AT2G21720, AT2G21725, AT2G21727, AT2G21780, AT2G21810, AT2G21820, AT2G21830, AT2G21840, AT2G21850, AT2G21920, AT2G21930, AT2G21980, AT2G21990, AT2G22030, AT2G22050,
AT2G22060, AT2G22080, AT2G22088, AT2G22122, AT2G22145, AT2G22155, AT2G22160, AT2G22180, AT2G22241, AT2G22270, AT2G22320, AT2G22340, AT2G22345, AT2G22425, AT2G22426, AT2G22440, AT2G22460, AT2G22465, AT2G22510, AT2G22520, AT2G22660, AT2G22790, AT2G22795, AT2G22805, AT2G22807,
AT2G22820, AT2G22821, AT2G22880, AT2G22890, AT2G22905, AT2G22940, AT2G22941, AT2G22955, AT2G23067, AT2G23100, AT2G23110, AT2G23118, AT2G23120, AT2G23142, AT2G23148, AT2G23160, AT2G23270, AT2G23321, AT2G23348, AT2G23360, AT2G23370, AT2G23390, AT2G23445, AT2G23520, AT2G23680,
AT2G23690, AT2G23700, AT2G23755, AT2G23834, AT2G23840, AT2G23940, AT2G23960, AT2G23970, AT2G23985, AT2G23987, AT2G24040, AT2G24080, AT2G24170, AT2G24205, AT2G24240, AT2G24255, AT2G24285, AT2G24290, AT2G24310, AT2G24390, AT2G24395, AT2G24400, AT2G24410, AT2G24440, AT2G24460,
AT2G24470, AT2G24480, AT2G24510, AT2G24535, AT2G24545, AT2G24550, AT2G24600, AT2G24615, AT2G24617, AT2G24620, AT2G24625, AT2G24645, AT2G24650, AT2G24670, AT2G24680, AT2G24681, AT2G24683, AT2G24690, AT2G24692, AT2G24693, AT2G24696, AT2G24735, AT2G24755, AT2G24780, AT2G24810,
AT2G24830, AT2G24870, AT2G24880, AT2G24945, AT2G24950, AT2G24960, AT2G25055, AT2G25125, AT2G25130, AT2G25169, AT2G25185, AT2G25200, AT2G25215, AT2G25270, AT2G25280, AT2G25297, AT2G25305, AT2G25312, AT2G25320, AT2G25330, AT2G25409, AT2G25460, AT2G25482, AT2G25510, AT2G25560,
AT2G25565, AT2G25570, AT2G25590, AT2G25605, AT2G25640, AT2G25690, AT2G25720, AT2G25730, AT2G25735, AT2G25737, AT2G25740, AT2G25770, AT2G25780, AT2G25800, AT2G25830, AT2G25890, AT2G25905, AT2G25920, AT2G25950, AT2G25964, AT2G25980, AT2G25990, AT2G26030, AT2G26050, AT2G26110,
AT2G26120, AT2G26160, AT2G26200, AT2G26210, AT2G26270, AT2G26380, AT2G26390, AT2G26500, AT2G26515, AT2G26520, AT2G26610, AT2G26790, AT2G26850, AT2G26865, AT2G26920, AT2G27080, AT2G27090, AT2G27130, AT2G27140, AT2G27160, AT2G27180, AT2G27240, AT2G27260, AT2G27270, AT2G27280,
AT2G27285, AT2G27290, AT2G27310, AT2G27313, AT2G27315, AT2G27320, AT2G27330, AT2G27385, AT2G27389, AT2G27390, AT2G27402, AT2G27410, AT2G27430, AT2G27505, AT2G27507, AT2G27520, AT2G27535, AT2G27540, AT2G27660, AT2G27670, AT2G27680, AT2G27740, AT2G27750, AT2G27770, AT2G27775,
AT2G27780, AT2G27790, AT2G27830, AT2G27930, AT2G27940, AT2G27950, AT2G28085, AT2G28090, AT2G28105, AT2G28140, AT2G28270, AT2G28330, AT2G28370, AT2G28400, AT2G28410, AT2G28426, AT2G28430, AT2G28440, AT2G28460, AT2G28480, AT2G28570, AT2G28580, AT2G28625, AT2G28671, AT2G28680,
AT2G28690, AT2G28725, AT2G28780, AT2G28790, AT2G28870, AT2G28920, AT2G29020, AT2G29040, AT2G29150, AT2G29170, AT2G29180, AT2G29260, AT2G29263, AT2G29290, AT2G29340, AT2G29360, AT2G29370, AT2G29430, AT2G29452, AT2G29485, AT2G29510, AT2G29600, AT2G29605, AT2G29620, AT2G29628,
AT2G29654, AT2G29670, AT2G29679, AT2G29735, AT2G29770, AT2G29780, AT2G29800, AT2G29810, AT2G29820, AT2G29830, AT2G29850, AT2G29860, AT2G29880, AT2G29910, AT2G29920, AT2G29925, AT2G29930, AT2G29995, AT2G30000, AT2G30100, AT2G30105, AT2G30230, AT2G30270, AT2G30300, AT2G30380,
AT2G30385, AT2G30430, AT2G30480, AT2G30505, AT2G30560, AT2G30600, AT2G30615, AT2G30670, AT2G30680, AT2G30700, AT2G30760, AT2G30766, AT2G30810, AT2G30820, AT2G30925, AT2G30930, AT2G30933, AT2G30942, AT2G30960, AT2G30985, AT2G30990, AT2G31005, AT2G31018, AT2G31035, AT2G31090,
AT2G31100, AT2G31130, AT2G31141, AT2G31150, AT2G31240, AT2G31265, AT2G31410, AT2G31420, AT2G31460, AT2G31480, AT2G31490, AT2G31560, AT2G31590, AT2G31600, AT2G31620, AT2G31670, AT2G31700, AT2G31710, AT2G31725, AT2G31820, AT2G31850, AT2G31862, AT2G31930, AT2G31940, AT2G31945,
AT2G31981, AT2G31990, AT2G32050, AT2G32090, AT2G32130, AT2G32140, AT2G32179, AT2G32235, AT2G32275, AT2G32310, AT2G32315, AT2G32340, AT2G32360, AT2G32380, AT2G32470, AT2G32487, AT2G32500, AT2G32550, AT2G32560, AT2G32580, AT2G32640, AT2G32645, AT2G32750, AT2G32790, AT2G32820,
AT2G32870, AT2G32880, AT2G32910, AT2G32970, AT2G33051, AT2G33090, AT2G33175, AT2G33180, AT2G33190, AT2G33200, AT2G33205, AT2G33220, AT2G33300, AT2G33320, AT2G33350, AT2G33360, AT2G33390, AT2G33400, AT2G33420, AT2G33490, AT2G33585, AT2G33655, AT2G33685, AT2G33690, AT2G33705,
AT2G33780, AT2G33796, AT2G33815, AT2G33830, AT2G33847, AT2G33850, AT2G33855, AT2G34000, AT2G34050, AT2G34100, AT2G34110, AT2G34120, AT2G34123, AT2G34170, AT2G34185, AT2G34186, AT2G34224, AT2G34230, AT2G34238, AT2G34240, AT2G34270, AT2G34280, AT2G34310, AT2G34317, AT2G34325,
AT2G34330, AT2G34340, AT2G34460, AT2G34510, AT2G34530, AT2G34540, AT2G34580, AT2G34585, AT2G34610, AT2G34655, AT2G34670, AT2G34700, AT2G34730, AT2G34910, AT2G34930, AT2G34990, AT2G35070, AT2G35075, AT2G35080, AT2G35090, AT2G35120, AT2G35140, AT2G35155, AT2G35170, AT2G35200,
AT2G35215, AT2G35250, AT2G35280, AT2G35290, AT2G35310, AT2G35343, AT2G35345, AT2G35360, AT2G35382, AT2G35387, AT2G35420, AT2G35450, AT2G35460, AT2G35470, AT2G35480, AT2G35490, AT2G35540, AT2G35555, AT2G35585, AT2G35605, AT2G35637, AT2G35658, AT2G35730, AT2G35733, AT2G35736,
AT2G35742, AT2G35744, AT2G35750, AT2G35760, AT2G35765, AT2G35790, AT2G35850, AT2G35910, AT2G35935, AT2G35945, AT2G35965, AT2G35970, AT2G36030, AT2G36090, AT2G36145, AT2G36210, AT2G36220, AT2G36255, AT2G36290, AT2G36295, AT2G36300, AT2G36330, AT2G36355, AT2G36360, AT2G36370,
AT2G36430, AT2G36440, AT2G36470, AT2G36500, AT2G36540, AT2G36550, AT2G36560, AT2G36630, AT2G36650, AT2G36680, AT2G36695, AT2G36724, AT2G36792, AT2G36810, AT2G36815, AT2G36835, AT2G36854, AT2G36885, AT2G36895, AT2G36920, AT2G37030, AT2G37035, AT2G37100, AT2G37110, AT2G37120,
AT2G37160, AT2G37195, AT2G37200, AT2G37240, AT2G37370, AT2G37400, AT2G37435, AT2G37480, AT2G37530, AT2G37555, AT2G37610, AT2G37670, AT2G37680, AT2G37750, AT2G37780, AT2G37800, AT2G37805, AT2G37810, AT2G37820, AT2G37880, AT2G37890, AT2G37910, AT2G37930, AT2G37960, AT2G37975,
AT2G37990, AT2G38000, AT2G38070, AT2G38152, AT2G38160, AT2G38255, AT2G38350, AT2G38365, AT2G38370, AT2G38430, AT2G38450, AT2G38465, AT2G38480, AT2G38500, AT2G38570, AT2G38580, AT2G38590, AT2G38640, AT2G38646, AT2G38690, AT2G38695, AT2G38710, AT2G38780, AT2G38790, AT2G38820,
AT2G38823, AT2G38905, AT2G38920, AT2G38970, AT2G39160, AT2G39170, AT2G39300, AT2G39355, AT2G39375, AT2G39415, AT2G39430, AT2G39440, AT2G39445, AT2G39490, AT2G39500, AT2G39518, AT2G39520, AT2G39530, AT2G39540, AT2G39560, AT2G39580, AT2G39650, AT2G39690, AT2G39782, AT2G39790,
AT2G39795, AT2G39851, AT2G39855, AT2G39865, AT2G39870, AT2G39910, AT2G39920, AT2G39950, AT2G39960, AT2G39975, AT2G40004, AT2G40020, AT2G40050, AT2G40070, AT2G40085, AT2G40095, AT2G40110, AT2G40113, AT2G40165, AT2G40205, AT2G40316, AT2G40390, AT2G40400, AT2G40440, AT2G40450,
AT2G40480, AT2G40600, AT2G40650, AT2G40660, AT2G40710, AT2G40711, AT2G40715, AT2G40745, AT2G40760, AT2G40765, AT2G40815, AT2G40910, AT2G40920, AT2G40925, AT2G40935, AT2G40955, AT2G40960, AT2G40980, AT2G40995, AT2G41000, AT2G41050, AT2G41082, AT2G41105, AT2G41120, AT2G41170,
AT2G41178, AT2G41200, AT2G41225, AT2G41231, AT2G41250, AT2G41312, AT2G41330, AT2G41342, AT2G41355, AT2G41360, AT2G41375, AT2G41390, AT2G41400, AT2G41415, AT2G41417, AT2G41440, AT2G41445, AT2G41473, AT2G41505, AT2G41515, AT2G41550, AT2G41590, AT2G41600, AT2G41610, AT2G41650,
AT2G41730, AT2G41780, AT2G41810, AT2G41830, AT2G41905, AT2G41945, AT2G41950, AT2G41960, AT2G41990, AT2G42060, AT2G42065, AT2G42110, AT2G42130, AT2G42140, AT2G42150, AT2G42180, AT2G42190, AT2G42220, AT2G42230, AT2G42247, AT2G42310, AT2G42320, AT2G42330, AT2G42340, AT2G42350,
AT2G42365, AT2G42370, AT2G42390, AT2G42395, AT2G42450, AT2G42455, AT2G42460, AT2G42465, AT2G42470, AT2G42475, AT2G42480, AT2G42485, AT2G42510, AT2G42560, AT2G42700, AT2G42720, AT2G42725, AT2G42730, AT2G42760, AT2G42770, AT2G42780, AT2G42860, AT2G42865, AT2G42885, AT2G42900,
AT2G42930, AT2G42955, AT2G42975, AT2G43110, AT2G43210, AT2G43235, AT2G43250, AT2G43260, AT2G43261, AT2G43270, AT2G43280, AT2G43340, AT2G43375, AT2G43386, AT2G43390, AT2G43440, AT2G43445, AT2G43450, AT2G43460, AT2G43465, AT2G43470, AT2G43540, AT2G43630, AT2G43660, AT2G43670,
AT2G43720, AT2G43730, AT2G43740, AT2G43745, AT2G43770, AT2G43780, AT2G43795, AT2G43865, AT2G43990, AT2G44000, AT2G44010, AT2G44030, AT2G44060, AT2G44090, AT2G44195, AT2G44198, AT2G44200, AT2G44210, AT2G44220, AT2G44230, AT2G44240, AT2G44250, AT2G44255, AT2G44260, AT2G44360,
AT2G44370, AT2G44380, AT2G44390, AT2G44400, AT2G44430, AT2G44510, AT2G44525, AT2G44580, AT2G44581, AT2G44600, AT2G44630, AT2G44700, AT2G44735, AT2G44760, AT2G44770, AT2G44800, AT2G44820, AT2G44850, AT2G44870, AT2G44925, AT2G44930, AT2G44970, AT2G44993, AT2G45010, AT2G45023,
AT2G45060, AT2G45135, AT2G45180, AT2G45243, AT2G45320, AT2G45360, AT2G45380, AT2G45403, AT2G45405, AT2G45406, AT2G45460, AT2G45520, AT2G45540, AT2G45685, AT2G45720, AT2G45840, AT2G45860, AT2G45930, AT2G45940, AT2G46000, AT2G46040, AT2G46060, AT2G46100, AT2G46140, AT2G46150,
AT2G46160, AT2G46170, AT2G46190, AT2G46192, AT2G46200, AT2G46220, AT2G46230, AT2G46250, AT2G46300, AT2G46308, AT2G46360, AT2G46375, AT2G46380, AT2G46420, AT2G46535, AT2G46540, AT2G46560, AT2G46567, AT2G46620, AT2G46630, AT2G46640, AT2G46690, AT2G46765, AT2G46900, AT2G46910,
AT2G46915, AT2G46940, AT2G46995, AT2G47010, AT2G47115, AT2G47120, AT2G47150, AT2G47200, AT2G47245, AT2G47350, AT2G47360, AT2G47370, AT2G47380, AT2G47410, AT2G47440, AT2G47480, AT2G47485, AT2G47530, AT2G47540, AT2G47560, AT2G47640, AT2G47690, AT2G47710, AT2G47720, AT2G47780,
AT2G47790, AT2G47844, AT2G47885, AT2G47935, AT2G47950, AT2G47960, AT2G48075, AT2G48090, AT2G48121, AT2G48160, AT3G01060, AT3G01130, AT3G01142, AT3G01170, AT3G01175, AT3G01185, AT3G01230, AT3G01240, AT3G01250, AT3G01311, AT3G01319, AT3G01322, AT3G01323, AT3G01324, AT3G01325,
AT3G01326, AT3G01327, AT3G01328, AT3G01329, AT3G01331, AT3G01345, AT3G01360, AT3G01400, AT3G01415, AT3G01430, AT3G01475, AT3G01513, AT3G01516, AT3G01570, AT3G01572, AT3G01630, AT3G01710, AT3G01730, AT3G01750, AT3G01810, AT3G01860, AT3G01870, AT3G01880, AT3G01930, AT3G01940,
AT3G01950, AT3G01960, AT3G01961, AT3G01980, AT3G02060, AT3G02120, AT3G02125, AT3G02200, AT3G02220, AT3G02242, AT3G02245, AT3G02255, AT3G02370, AT3G02390, AT3G02430, AT3G02480, AT3G02490, AT3G02500, AT3G02510, AT3G02555, AT3G02640, AT3G02645, AT3G02670, AT3G02673, AT3G02677,
AT3G02690, AT3G02710, AT3G02740, AT3G02840, AT3G02900, AT3G02930, AT3G02960, AT3G02975, AT3G03020, AT3G03030, AT3G03040, AT3G03070, AT3G03130, AT3G03150, AT3G03160, AT3G03170, AT3G03180, AT3G03230, AT3G03240, AT3G03272, AT3G03280, AT3G03290, AT3G03305, AT3G03320, AT3G03341,
AT3G03360, AT3G03370, AT3G03405, AT3G03440, AT3G03510, AT3G03550, AT3G03560, AT3G03590, AT3G03610, AT3G03680, AT3G03702, AT3G03726, AT3G03730, AT3G03790, AT3G03826, AT3G03828, AT3G03847, AT3G03880, AT3G03930, AT3G03980, AT3G04020, AT3G04040, AT3G04140, AT3G04160, AT3G04181,
AT3G04184, AT3G04250, AT3G04270, AT3G04300, AT3G04310, AT3G04320, AT3G04330, AT3G04350, AT3G04360, AT3G04443, AT3G04470, AT3G04540, AT3G04545, AT3G04560, AT3G04640, AT3G04650, AT3G04660, AT3G04700, AT3G04780, AT3G04854, AT3G04855, AT3G04860, AT3G04890, AT3G04900, AT3G04903,
AT3G04950, AT3G04960, AT3G04980, AT3G04990, AT3G05035, AT3G05070, AT3G05080, AT3G05110, AT3G05130, AT3G05220, AT3G05230, AT3G05250, AT3G05260, AT3G05320, AT3G05327, AT3G05345, AT3G05365, AT3G05425, AT3G05430, AT3G05440, AT3G05450, AT3G05460, AT3G05550, AT3G05570, AT3G05625,
AT3G05670, AT3G05675, AT3G05685, AT3G05725, AT3G05727, AT3G05730, AT3G05746, AT3G05770, AT3G05810, AT3G05858, AT3G05900, AT3G05905, AT3G05932, AT3G05935, AT3G05936, AT3G05937, AT3G05975, AT3G05980, AT3G05990, AT3G06019, AT3G06035, AT3G06070, AT3G06085, AT3G06090, AT3G06145,
AT3G06150, AT3G06160, AT3G06170, AT3G06180, AT3G06210, AT3G06220, AT3G06280, AT3G06310, AT3G06340, AT3G06390, AT3G06435, AT3G06436, AT3G06455, AT3G06520, AT3G06545, AT3G06570, AT3G06610, AT3G06710, AT3G06750, AT3G06760, AT3G06778, AT3G06780, AT3G06840, AT3G06868, AT3G06870,
AT3G06880, AT3G06890, AT3G06895, AT3G06990, AT3G07000, AT3G07120, AT3G07140, AT3G07150, AT3G07180, AT3G07190, AT3G07195, AT3G07210, AT3G07215, AT3G07230, AT3G07255, AT3G07273, AT3G07310, AT3G07350, AT3G07380, AT3G07400, AT3G07425, AT3G07440, AT3G07460, AT3G07470, AT3G07500,
AT3G07510, AT3G07522, AT3G07530, AT3G07550, AT3G07565, AT3G07568, AT3G07570, AT3G07580, AT3G07600, AT3G07620, AT3G07640, AT3G07710, AT3G07730, AT3G07760, AT3G07790, AT3G07860, AT3G07870, AT3G07910, AT3G07950, AT3G08030, AT3G08490, AT3G08520, AT3G08600, AT3G08610, AT3G08630,
AT3G08636, AT3G08640, AT3G08660, AT3G08670, AT3G08750, AT3G08890, AT3G08920, AT3G08930, AT3G08990, AT3G09000, AT3G09030, AT3G09032, AT3G09035, AT3G09050, AT3G09055, AT3G09080, AT3G09085, AT3G09110, AT3G09120, AT3G09130, AT3G09140, AT3G09162, AT3G09190, AT3G09250, AT3G09280,
AT3G09310, AT3G09380, AT3G09405, AT3G09410, AT3G09430, AT3G09455, AT3G09470, AT3G09490, AT3G09550, AT3G09570, AT3G09590, AT3G09690, AT3G09730, AT3G09735, AT3G09750, AT3G09800, AT3G09863, AT3G09870, AT3G09890, AT3G09925, AT3G09950, AT3G10020, AT3G10113, AT3G10116, AT3G10120,
AT3G10185, AT3G10195, AT3G10210, AT3G10240, AT3G10250, AT3G10405, AT3G10430, AT3G10439, AT3G10440, AT3G10455, AT3G10460, AT3G10510, AT3G10527, AT3G10530, AT3G10585, AT3G10595, AT3G10605, AT3G10680, AT3G10750, AT3G10770, AT3G10780, AT3G10790, AT3G10810, AT3G10820, AT3G10860,
AT3G10880, AT3G10915, AT3G10930, AT3G10950, AT3G10970, AT3G10974, AT3G10986, AT3G10990, AT3G11000, AT3G11060, AT3G11070, AT3G11110, AT3G11120, AT3G11150, AT3G11160, AT3G11165, AT3G11230, AT3G11290, AT3G11300, AT3G11310, AT3G11350, AT3G11370, AT3G11380, AT3G11385, AT3G11390,
AT3G11402, AT3G11405, AT3G11490, AT3G11530, AT3G11560, AT3G11590, AT3G11591, AT3G11640, AT3G11680, AT3G11690, AT3G11720, AT3G11740, AT3G11745, AT3G11760, AT3G11773, AT3G11810, AT3G11825, AT3G11860, AT3G11880, AT3G11890, AT3G11920, AT3G11930, AT3G11990, AT3G12000, AT3G12150,
AT3G12170, AT3G12190, AT3G12210, AT3G12260, AT3G12345, AT3G12350, AT3G12510, AT3G12540, AT3G12545, AT3G12587, AT3G12590, AT3G12650, AT3G12685, AT3G12833, AT3G12835, AT3G12840, AT3G12850, AT3G12870, AT3G12940, AT3G12950, AT3G12955, AT3G12970, AT3G13061, AT3G13075, AT3G13130,
AT3G13140, AT3G13190, AT3G13210, AT3G13225, AT3G13226, AT3G13227, AT3G13229, AT3G13240, AT3G13275, AT3G13276, AT3G13277, AT3G13310, AT3G13340, AT3G13370, AT3G13403, AT3G13404, AT3G13410, AT3G13420, AT3G13432, AT3G13433, AT3G13435, AT3G13437, AT3G13480, AT3G13500, AT3G13510,
AT3G13590, AT3G13600, AT3G13630, AT3G13650, AT3G13660, AT3G13662, AT3G13674, AT3G13677, AT3G13680, AT3G13760, AT3G13780, AT3G13800, AT3G13845, AT3G13857, AT3G13898, AT3G13910, AT3G13950, AT3G13980, AT3G14030, AT3G14060, AT3G14075, AT3G14170, AT3G14172, AT3G14185, AT3G14190,
AT3G14200, AT3G14260, AT3G14280, AT3G14340, AT3G14380, AT3G14395, AT3G14430, AT3G14452, AT3G14463, AT3G14467, AT3G14480, AT3G14560, AT3G14595, AT3G14670, AT3G14700, AT3G14710, AT3G14760, AT3G14780, AT3G14830, AT3G14860, AT3G14870, AT3G14910, AT3G14920, AT3G14981, AT3G15040,
AT3G15110, AT3G15111, AT3G15115, AT3G15160, AT3G15180, AT3G15200, AT3G15240, AT3G15251, AT3G15280, AT3G15300, AT3G15356, AT3G15357, AT3G15358, AT3G15359, AT3G15395, AT3G15410, AT3G15420, AT3G15430, AT3G15450, AT3G15470, AT3G15480, AT3G15490, AT3G15518, AT3G15534, AT3G15548,
AT3G15550, AT3G15570, AT3G15578, AT3G15604, AT3G15630, AT3G15635, AT3G15670, AT3G15750, AT3G15760, AT3G15770, AT3G15780, AT3G15810, AT3G15860, AT3G15900, AT3G15909, AT3G15910, AT3G16020, AT3G16040, AT3G16070, AT3G16117, AT3G16190, AT3G16200, AT3G16210, AT3G16220, AT3G16300,
AT3G16330, AT3G16432, AT3G16510, AT3G16525, AT3G16530, AT3G16555, AT3G16580, AT3G16590, AT3G16660, AT3G16670, AT3G16710, AT3G16712, AT3G16740, AT3G16750, AT3G16760, AT3G16820, AT3G16880, AT3G16895, AT3G16900, AT3G16930, AT3G16960, AT3G16970, AT3G17020, AT3G17030, AT3G17080,
AT3G17120, AT3G17155, AT3G17160, AT3G17190, AT3G17261, AT3G17265, AT3G17270, AT3G17280, AT3G17380, AT3G17400, AT3G17460, AT3G17480, AT3G17490, AT3G17500, AT3G17520, AT3G17530, AT3G17540, AT3G17560, AT3G17570, AT3G17580, AT3G17620, AT3G17640, AT3G17655, AT3G17670, AT3G17710,
AT3G17712, AT3G17740, AT3G17765, AT3G17780, AT3G17890, AT3G17900, AT3G17920, AT3G17950, AT3G18050, AT3G18120, AT3G18150, AT3G18210, AT3G18215, AT3G18230, AT3G18235, AT3G18250, AT3G18260, AT3G18280, AT3G18282, AT3G18291, AT3G18300, AT3G18320, AT3G18330, AT3G18340, AT3G18350,
AT3G18362, AT3G18410, AT3G18420, AT3G18450, AT3G18460, AT3G18470, AT3G18510, AT3G18535, AT3G18560, AT3G18570, AT3G18640, AT3G18670, AT3G18700, AT3G18720, AT3G18773, AT3G18775, AT3G18790, AT3G18800, AT3G18900, AT3G18905, AT3G18915, AT3G18930, AT3G18940, AT3G18950, AT3G18957,
AT3G19000, AT3G19002, AT3G19010, AT3G19030, AT3G19035, AT3G19055, AT3G19080, AT3G19085, AT3G19184, AT3G19200, AT3G19230, AT3G19250, AT3G19274, AT3G19320, AT3G19330, AT3G19340, AT3G19370, AT3G19410, AT3G19430, AT3G19460, AT3G19470, AT3G19508, AT3G19520, AT3G19530, AT3G19540,
AT3G19550, AT3G19552, AT3G19565, AT3G19613, AT3G19615, AT3G19650, AT3G19660, AT3G19663, AT3G19680, AT3G19690, AT3G19780, AT3G19790, AT3G19800, AT3G19810, AT3G19850, AT3G19870, AT3G19880, AT3G19890, AT3G19895, AT3G19900, AT3G19970, AT3G19990, AT3G20015, AT3G20030, AT3G20155,
AT3G20170, AT3G20220, AT3G20240, AT3G20260, AT3G20280, AT3G20300, AT3G20340, AT3G20350, AT3G20360, AT3G20362, AT3G20370, AT3G20380, AT3G20395, AT3G20430, AT3G20450, AT3G20490, AT3G20555, AT3G20557, AT3G20590, AT3G20610, AT3G20620, AT3G20680, AT3G20690, AT3G20700, AT3G20710,
AT3G20720, AT3G20760, AT3G20820, AT3G20850, AT3G20890, AT3G20898, AT3G20900, AT3G20978, AT3G20980, AT3G21000, AT3G21080, AT3G21120, AT3G21140, AT3G21165, AT3G21170, AT3G21210, AT3G21295, AT3G21305, AT3G21320, AT3G21351, AT3G21352, AT3G21360, AT3G21371, AT3G21380, AT3G21400,
AT3G21405, AT3G21410, AT3G21465, AT3G21473, AT3G21480, AT3G21570, AT3G21590, AT3G21600, AT3G21610, AT3G21680, AT3G21710, AT3G21825, AT3G21900, AT3G21910, AT3G21920, AT3G21930, AT3G21940, AT3G21945, AT3G21960, AT3G21970, AT3G21980, AT3G21990, AT3G22000, AT3G22010, AT3G22020,
AT3G22022, AT3G22030, AT3G22040, AT3G22050, AT3G22053, AT3G22057, AT3G22060, AT3G22070, AT3G22072, AT3G22080, AT3G22085, AT3G22090, AT3G22104, AT3G22121, AT3G22125, AT3G22142, AT3G22183, AT3G22210, AT3G22235, AT3G22290, AT3G22333, AT3G22337, AT3G22345, AT3G22350, AT3G22410,
AT3G22415, AT3G22421, AT3G22430, AT3G22436, AT3G22440, AT3G22470, AT3G22510, AT3G22520, AT3G22530, AT3G22540, AT3G22565, AT3G22570, AT3G22580, AT3G22620, AT3G22700, AT3G22710, AT3G22720, AT3G22723, AT3G22730, AT3G22770, AT3G22845, AT3G22850, AT3G22870, AT3G22935, AT3G22940,
AT3G22970, AT3G23160, AT3G23172, AT3G23175, AT3G23180, AT3G23190, AT3G23200, AT3G23245, AT3G23260, AT3G23325, AT3G23370, AT3G23420, AT3G23540, AT3G23633, AT3G23650, AT3G23680, AT3G23685, AT3G23740, AT3G23760, AT3G23860, AT3G23880, AT3G23910, AT3G23930, AT3G23955, AT3G23960,
AT3G23970, AT3G24020, AT3G24060, AT3G24065, AT3G24068, AT3G24080, AT3G24100, AT3G24210, AT3G24250, AT3G24255, AT3G24332, AT3G24420, AT3G24460, AT3G24463, AT3G24465, AT3G24506, AT3G24508, AT3G24510, AT3G24513, AT3G24514, AT3G24516, AT3G24517, AT3G24535, AT3G24542, AT3G24570,
AT3G24575, AT3G24600, AT3G24605, AT3G24610, AT3G24690, AT3G24700, AT3G24710, AT3G24740, AT3G24750, AT3G24780, AT3G24820, AT3G24850, AT3G24929, AT3G25011, AT3G25012, AT3G25013, AT3G25014, AT3G25080, AT3G25090, AT3G25130, AT3G25200, AT3G25221, AT3G25240, AT3G25410, AT3G25460,
AT3G25480, AT3G25545, AT3G25573, AT3G25577, AT3G25580, AT3G25590, AT3G25597, AT3G25640, AT3G25670, AT3G25680, AT3G25716, AT3G25719, AT3G25720, AT3G25727, AT3G25750, AT3G25795, AT3G25805, AT3G25850, AT3G25870, AT3G25930, AT3G25950, AT3G26040, AT3G26050, AT3G26080, AT3G26100,
AT3G26110, AT3G26135, AT3G26147, AT3G26235, AT3G26237, AT3G26240, AT3G26250, AT3G26350, AT3G26355, AT3G26390, AT3G26395, AT3G26450, AT3G26460, AT3G26470, AT3G26480, AT3G26490, AT3G26512, AT3G26539, AT3G26550, AT3G26580, AT3G26616, AT3G26700, AT3G26742, AT3G26770, AT3G26800,
AT3G26820, AT3G26850, AT3G26855, AT3G26860, AT3G26870, AT3G26880, AT3G26890, AT3G26910, AT3G26920, AT3G26922, AT3G26930, AT3G26934, AT3G26950, AT3G26960, AT3G27025, AT3G27027, AT3G27030, AT3G27040, AT3G27050, AT3G27090, AT3G27150, AT3G27185, AT3G27210, AT3G27220, AT3G27250,
AT3G27270, AT3G27290, AT3G27329, AT3G27331, AT3G27340, AT3G27350, AT3G27355, AT3G27360, AT3G27390, AT3G27410, AT3G27415, AT3G27416, AT3G27425, AT3G27473, AT3G27475, AT3G27480, AT3G27495, AT3G27500, AT3G27510, AT3G27550, AT3G27570, AT3G27590, AT3G27630, AT3G27680, AT3G27770,
AT3G27809, AT3G27835, AT3G27880, AT3G27884, AT3G27900, AT3G27906, AT3G27910, AT3G28020, AT3G28120, AT3G28140, AT3G28155, AT3G28170, AT3G28190, AT3G28193, AT3G28216, AT3G28220, AT3G28230, AT3G28243, AT3G28250, AT3G28291, AT3G28310, AT3G28320, AT3G28335, AT3G28370, AT3G28410,
AT3G28420, AT3G28430, AT3G28500, AT3G28510, AT3G28520, AT3G28530, AT3G28540, AT3G28560, AT3G28590, AT3G28610, AT3G28635, AT3G28650, AT3G28670, AT3G28674, AT3G28720, AT3G28750, AT3G28770, AT3G28780, AT3G28785, AT3G28790, AT3G28810, AT3G28820, AT3G28830, AT3G28840, AT3G28850,
AT3G28853, AT3G28875, AT3G28899, AT3G28918, AT3G28922, AT3G28925, AT3G28940, AT3G28950, AT3G28980, AT3G28990, AT3G29010, AT3G29033, AT3G29034, AT3G29040, AT3G29050, AT3G29070, AT3G29080, AT3G29130, AT3G29140, AT3G29152, AT3G29170, AT3G29173, AT3G29180, AT3G29260, AT3G29280,
AT3G29300, AT3G29305, AT3G29310, AT3G29330, AT3G29375, AT3G29385, AT3G29450, AT3G29455, AT3G29560, AT3G29570, AT3G29580, AT3G29631, AT3G29633, AT3G29635, AT3G29636, AT3G29637, AT3G29638, AT3G29639, AT3G29644, AT3G29645, AT3G29680, AT3G29690, AT3G29720, AT3G29740, AT3G29750,
AT3G29760, AT3G29763, AT3G29785, AT3G29790, AT3G29791, AT3G29794, AT3G29796, AT3G29797, AT3G29830, AT3G29970, AT3G30160, AT3G30200, AT3G30220, AT3G30222, AT3G30230, AT3G30235, AT3G30247, AT3G30280, AT3G30305, AT3G30320, AT3G30370, AT3G30383, AT3G30385, AT3G30387, AT3G30430,
AT3G30520, AT3G30525, AT3G30540, AT3G30580, AT3G30705, AT3G30730, AT3G30820, AT3G30823, AT3G30840, AT3G30845, AT3G31350, AT3G31402, AT3G31430, AT3G31550, AT3G31560, AT3G31900, AT3G31910, AT3G31925, AT3G31950, AT3G32050, AT3G32150, AT3G32160, AT3G32180, AT3G32190, AT3G32200

Identifier: GO:0003674
Synonyms: molecular function
Child terms with annotated genes: cytoskeletal motor activity (82); catalytic activity (8841); signal sequence receptor activity (19); structural molecule activity (602); transporter activity (1367); binding (11928); electron transfer activity (155); antioxidant activity (151); cargo receptor activity (7); protein folding chaperone (101); translation regulator activity (12); nutrient reservoir activity (12); molecular transducer activity (245); molecular adaptor activity (372); toxin activity (4); molecular function regulator activity (806); molecular carrier activity (178); transcription regulator activity (1914); general transcription initiation factor activity (43); molecular sequestering activity (8); molecular template activity (2); fusogenic activity (59); ATP-dependent activity (783); RNA folding chaperone (11); protein-containing complex destabilizing activity (3); protein-containing complex stabilizing activity (1); molecular tag activity (37); translation factor activity (112)
